Phenotype: bud morphology: abnormal
Species: Nakaseomyces glabratus CBS 138
Database: Candida Genome Database phenotype annotations
Description: The size or shape of the bud.

Genes whose perturbation gives this phenotype (2):
- GAS1: null, haploid, classical genetics PMID:11495979
- GAS2 (1,3-beta-glucanosyltransferase): null, haploid, classical genetics PMID:11495979
